Curated Gene Ontology annotations of one organism
Evidence codes: IDA direct assay; ISS sequence or structural similarity

sesquiterpene biosynthetic process (biological process, GO:0051762)
- GAO (Germacrene A hydroxylase): involved in, IDA PMID:20351109

germacrene A hydroxylase activity (molecular function, GO:0106223)
- GAO: enables, IDA PMID:20351109

endoplasmic reticulum membrane (cellular component, GO:0005789)
- GAO: located in, ISS

Organism: Barnadesia spinosa
